# regulation of GTPase activity

Organism: Danio rerio
Source: Gene Ontology annotations
Aspect: biological process
Evidence codes: IMP mutant phenotype; ISS sequence or structural similarity

Any process that modulates the rate of GTP hydrolysis by a GTPase.

Genes annotated directly (2):
- gpr137ba (G protein-coupled receptor 137Ba): involved in, IMP PMID:31036939
- popdc1 (popeye domain cAMP effector 1): involved in, ISS

Further genes annotated to more specific terms (6):
- srgap2 (SLIT-ROBO Rho GTPase activating protein 2)
- tbc1d7 (TBC1 domain family, member 7)
- sh3bp4a (SH3-domain binding protein 4a)
- rgs8 (regulator of G protein signaling 8)
- scrib (scribble planar cell polarity protein)
- ripor2 (RHO family interacting cell polarization regulator 2)

Identifier: GO:0043087
Parent terms: is a regulation of hydrolase activity
Child terms with annotated genes: negative regulation of GTPase activity (1); positive regulation of GTPase activity (4); negative regulation of guanyl-nucleotide exchange factor activity (1)
